Organism: Danio rerio
Source: FishEnrichr library GO Cellular Component 2018
Set type: genes annotated to a Gene Ontology cellular component

Genes (191):
kif1ab, kifc3, gas2l3, ccsapa, map7d1b, tubb5, kif23, si:dkey-207l24, map7d2b, si:dkey-26i13, septin7b, tubg1, zgc:63587, arl3l2, fbxo5, specc1la, mapre1a, kif6, kif16bb, unc119a1, map1ab, tubb4bb, septin12, kif11, smtnl1,
kif13a, kif20bb, zgc:174719, tuba7l, kif21a, kif22, LOC100005038, kif3cb, si:ch73-217b7, spice1, eml1, zgc:171695, map1sa, cltca, krit1, si:ch211-163b2, npm3, tubb4ba, kif5ba, ppp2r3c, kif3b, septin8a, gapdh, septin8b, kif19,
tubb1, si:dkey-96l17, eml2, kif21b, dnm2a, ccsapb, kifc1, si:ch211-195o20, macf1a, dnm1a, map1sb, si:ch73-170d6, tuba2, tubd1, unc119b, septin5a, sb:cb449, map7d1a, zgc:56231, kif20ba, septin7a, si:dkey-21o22, si:ch211-114n24, kif26aa, map1aa,
tubb6, tuba5, zgc:65894, kif7, tuba1b, septin10, tubb2, mtus2a, katnal1, tubb4bl, septin4a, kif5c, kif13ba, dnm1b, tuba4l, dnm3a, cltcl1, septin3, zgc:162239, map1b, camsap1b, mapre1b, septin15, map6b, stard9,
mapre3b, numa1, si:dkey-201l21, LOC793338, zgc:172075, kif3a, cltcb, kif18a, map9, drc4, si:dkey-1f12, kif17, map6a, mapre2, kif14, septin5b, mtus1b, tuba8l4, mapre3a, cdc14b, ccdc69, tppp2, hepacam2, kif26ba, si:dkey-185e18,
map7d3, kif1aa, LOC100331508, kif4, si:dkey-88n24, eml3, si:ch211-165e15, kif1c, si:ch211-51a19, si:ch73-199e17, si:dkey-103d23, smtna, si:ch211-285c6, septin9a, spast, si:dkey-187j14, sept2, kif2a, ttll3, tuba1a, tppp3, kif5ab, map7d2a, arl3b, tuba8l2,
si:ch211-282j17, ppp1r42, sptbn5, map7a, cenpe, kif2c, dvl2, dvl3a, dclk2a, si:ch73-375g18, mzt2b, kif5bb, tube1, kif26bb, si:dkey-15d12, specc1lb, zgc:172065, kif25, septin6, cdc14aa, mtus1a, specc1, si:busm1-105l16, kif15, dcdc2b,
nav1b, si:ch211-257p13, smtnb, kif26ab, tuba1c, kif5aa, kif13bb, arl3l1, kif20a, si:ch73-281i18, septin9b, zgc:195077, si:ch211-63b16, tuba8l3, kif16ba, kif1b

Gene set: microtubule cytoskeleton (GO:0015630)
